microRNA set: NISCH
Species: Homo sapiens
Database: miEAA, NPInter mature

microRNAs (65):
hsa-miR-127-3p hsa-miR-92a-2-5p hsa-miR-299-3p hsa-miR-424-3p hsa-miR-195-3p hsa-miR-675-3p hsa-miR-608 hsa-miR-665 hsa-miR-214-3p hsa-miR-138-2-3p hsa-miR-1183 hsa-miR-149-3p hsa-miR-141-3p hsa-miR-330-3p hsa-miR-3169 hsa-miR-28-3p hsa-miR-3139 hsa-miR-3159 hsa-miR-510-5p hsa-miR-888-3p hsa-miR-378c hsa-miR-422a hsa-miR-16-1-3p hsa-miR-589-3p hsa-miR-761
hsa-miR-759 hsa-miR-143-3p hsa-miR-3065-3p hsa-miR-378a-3p hsa-miR-412-3p hsa-miR-365a-3p hsa-miR-15a-3p hsa-miR-4300 hsa-miR-128-3p hsa-miR-22-3p hsa-miR-29a-3p hsa-miR-617 hsa-miR-503-5p hsa-miR-29b-2-5p hsa-miR-3175 hsa-miR-4770 hsa-miR-2115-3p hsa-miR-338-3p hsa-miR-920 hsa-miR-18a-3p hsa-miR-6838-5p hsa-miR-15b-3p hsa-miR-939-5p hsa-miR-548k hsa-miR-744-3p
hsa-miR-650 hsa-miR-615-3p hsa-miR-342-3p hsa-miR-455-3p hsa-miR-497-3p hsa-miR-3138 hsa-miR-411-3p hsa-miR-1252-5p hsa-miR-708-3p hsa-miR-3135a hsa-miR-378b hsa-miR-624-3p hsa-miR-6088 hsa-miR-3120-3p hsa-miR-29c-3p
